Set: increased total body fat amount
Species: Mus musculus (genes given as human orthologs)
Database: Harmonizome dataset MPO Gene-Phenotype Associations
Description: greater than the normal total amount of connective tissue composed of fat cells within the entire body (Mammalian Phenotype Ontology, MP_0010024)
Link: http://www.informatics.jax.org/searches/Phat.cgi?id=MP:0010024
Set type: phenotype
Association: gene-phenotype associations from phenotyping studies of knockout mice
Measurement: association by various assays depending on phenotype

Genes (92):
- TUB (TUB bipartite transcription factor)
- NPY1R (neuropeptide Y receptor Y1)
- SYT1 (synaptotagmin 1)
- LEPR (leptin receptor)
- GDF15 (growth differentiation factor 15)
- PPARGC1A (PPARG coactivator 1 alpha)
- CEP19 (centrosomal protein 19)
- PRLHR (prolactin releasing hormone receptor)
- ZEB1 (zinc finger E-box binding homeobox 1)
- PPM1L (protein phosphatase, Mg2+/Mn2+ dependent 1L)
- CSF2 (colony stimulating factor 2)
- ADRB3 (adrenoceptor beta 3)
- ESR1 (estrogen receptor 1)
- RGS4 (regulator of G protein signaling 4)
- OPRM1 (opioid receptor mu 1)
- HRH3 (histamine receptor H3)
- SNRPN (small nuclear ribonucleoprotein polypeptide N)
- ADRM1 (ADRM1 26S proteasome ubiquitin receptor)
- SIRT3 (sirtuin 3)
- DMXL2 (Dmx like 2)
- MC4R (melanocortin 4 receptor)
- ANGPTL6 (angiopoietin like 6)
- LEP (leptin)
- UBB (ubiquitin B)
- DRD3 (dopamine receptor D3)
- USP38 (ubiquitin specific peptidase 38)
- MRAP2 (melanocortin 2 receptor accessory protein 2)
- FGF10 (fibroblast growth factor 10)
- CARTPT (CART prepropeptide)
- NCOA3 (nuclear receptor coactivator 3)
- NEIL1 (nei like DNA glycosylase 1)
- TGFBR2 (transforming growth factor beta receptor 2)
- DKC1 (dyskerin pseudouridine synthase 1)
- BGLAP (bone gamma-carboxyglutamate protein)
- FTO (FTO alpha-ketoglutarate dependent dioxygenase)
- PAM (peptidylglycine alpha-amidating monooxygenase)
- ADIPOQ (adiponectin, C1Q and collagen domain containing)
- PYY (peptide YY)
- ASIP (agouti signaling protein)
- PRKAR2B (protein kinase cAMP-dependent type II regulatory subunit beta)
- IRS2 (insulin receptor substrate 2)
- RRAS2 (RAS related 2)
- SIM1 (SIM bHLH transcription factor 1)
- PPP1R3A (protein phosphatase 1 regulatory subunit 3A)
- CPE (carboxypeptidase E)
- CCDC80 (coiled-coil domain containing 80)
- MTA1 (metastasis associated 1)
- ALMS1 (ALMS1 centrosome and basal body associated protein)
- BBS1 (Bardet-Biedl syndrome 1)
- GHR (growth hormone receptor)
- GHRHR (growth hormone releasing hormone receptor)
- BRD2 (bromodomain containing 2)
- NPY5R (neuropeptide Y receptor Y5)
- PROX1 (prospero homeobox 1)
- GPR26 (G protein-coupled receptor 26)
- TLR5 (toll like receptor 5)
- KPTN (kaptin, actin binding protein)
- KMT2B (lysine methyltransferase 2B)
- PPARD (peroxisome proliferator activated receptor delta)
- CRH (corticotropin releasing hormone)
- MC3R (melanocortin 3 receptor)
- BBS5 (Bardet-Biedl syndrome 5)
- NMUR2 (neuromedin U receptor 2)
- CTF1 (cardiotrophin 1)
- CEACAM1 (CEA cell adhesion molecule 1)
- DDIT3 (DNA damage inducible transcript 3)
- CCL25 (C-C motif chemokine ligand 25)
- SNAP47 (synaptosome associated protein 47)
- TOM1L2 (target of myb1 like 2 membrane trafficking protein)
- BBS4 (Bardet-Biedl syndrome 4)
- DPT (dermatopontin)
- ALG13 (ALG13 UDP-N-acetylglucosaminyltransferase subunit)
- CDH23 (cadherin related 23)
- FFAR4 (free fatty acid receptor 4)
- FGF21 (fibroblast growth factor 21)
- MTOR (mechanistic target of rapamycin kinase)
- P2RX6 (purinergic receptor P2X 6)
- B9D1 (B9 domain containing 1)
- GNAS (GNAS complex locus)
- CYP19A1 (cytochrome P450 family 19 subfamily A member 1)
- PRKAB2 (protein kinase AMP-activated non-catalytic subunit beta 2)
- IL1R1 (interleukin 1 receptor type 1)
- GUCY2C (guanylate cyclase 2C)
- POMC (proopiomelanocortin)
- PRDM4 (PR/SET domain 4)
- THRA (thyroid hormone receptor alpha)
- ESR2 (estrogen receptor 2)
- NPY6RP (neuropeptide Y receptor Y6, pseudogene)
- ROCK1 (Rho associated coiled-coil containing protein kinase 1)
- RNF10 (ring finger protein 10)
- SPART (spartin)
- RPGRIP1L (RPGRIP1 like)
